Organism: Homo sapiens
Source: Harmonizome dataset GO Molecular Function Annotations 2015
Set type: molecular function

Genes (25):
ITGAV, CCDC80, PLEKHA2, ITGA4, SFRP2, CTSK, THBS1, C6orf15, IGFBP3, LRRC15, CCN2, LACRT, CTSL, HSD17B12, VEGFA, SDC4, CTSS, ITGA3, FSTL3, ITGB3, IGFBP5, MFAP2, SSC5D, MYOC, ITGB1

Set: fibronectin binding
Interacting selectively and non-covalently with a fibronectin, a group of related adhesive glycoproteins of high molecular weight found on the surface of animal cells, connective tissue matrices, and in extracellular fluids. (Gene Ontology, GO_0001968)
Link: http://amigo.geneontology.org/amigo/term/GO:0001968
